Organism: Mus musculus
Source: miEAA, GO Annotations indirect mature

microRNAs (1):
- mmu-miR-199a-5p

microRNA set: negative regulation by host of symbiont catalytic activity (GO:0052403)
